spindle pole
Rattus norvegicus, Gene Ontology annotations

Either of the ends of a spindle, where spindle microtubules are organized; usually contains a microtubule organizing center and accessory molecules, spindle microtubules and astral microtubules.

Identifier: GO:0000922
Parent terms: is a cellular anatomical structure; part of spindle
Child terms with annotated genes: polar microtubule (5); spindle pole centrosome (18); meiotic spindle pole (2); mitotic spindle pole (38)
Aspect: cellular component
Evidence codes: IBA biological aspect of ancestor; IDA direct assay; IEA electronic annotation; ISO sequence orthology; ISS sequence or structural similarity

Genes annotated directly (17):
- Dctn4 (dynactin subunit 4): located in, IDA PMID:10607597
- Ankrd53 (ankyrin repeat domain 53): is active in, IBA | located in, ISO
- Mtcl1 (microtubule crosslinking factor 1): is active in, IBA | located in, ISO
- Tpt1 (tumor protein, translationally-controlled 1): located in, ISS; ISO
- Tpx2 (TPX2, microtubule nucleation factor): colocalizes with, IBA; IEA | located in, IEA; ISO
- Spast (spastin): located in, ISS; ISO
- Psrc1 (proline and serine rich coiled-coil 1): colocalizes with, ISS; IBA | located in, IEA; ISO
- Kif2a (kinesin family member 2A): colocalizes with, ISS | located in, IEA; ISO
- Diaph3 (diaphanous-related formin 3): is active in, ISO
- Rgs14 (regulator of G-protein signaling 14): located in, IDA PMID:16870394; IEA
- Numa1 (nuclear mitotic apparatus protein 1): located in, IDA PMID:15265698; IEA; ISO
- Kif15 (kinesin family member 15): located in, ISS
- Umod (uromodulin): located in, ISS; ISO
- Cep63 (centrosomal protein 63): is active in, IBA | located in, ISS
- Plk1 (polo-like kinase 1): is active in, IBA | located in, IDA PMID:12784254; IEA; ISO
- Dctn1 (dynactin subunit 1): is active in, IBA | located in, ISO
- Cep95 (centrosomal protein 95): is active in, IBA | located in, IEA; ISS; ISO

Genes annotated directly: is active in, IBA (5):
Aurkb Aurkc Plk2 Plk3 Tacc3

Genes annotated directly: located in, ISS; IEA; ISO (15):
- Aunip (aurora kinase A and ninein interacting protein)
- Bex4 (brain expressed, X-linked 4)
- Cdc25b (cell division cycle 25B)
- Cdk5rap2 (CDK5 regulatory subunit associated protein 2)
- Cul3 (cullin 3)
- Dync1i1 (dynein cytoplasmic 1 intermediate chain 1)
- Dync1li1 (dynein cytoplasmic 1 light intermediate chain 1)
- Golga2 (golgin A2)
- Inppl1 (inositol polyphosphate phosphatase-like 1)
- Kansl3 (KAT8 regulatory NSL complex subunit 3)
- Katna1 (katanin catalytic subunit A1)
- Katnal1 (katanin catalytic subunit A1 like 1)
- Poc1b (POC1 centriolar protein B)
- Sbds (Sbds, ribosome maturation factor)
- Zw10 (zw10 kinetochore protein)

Genes annotated directly: located in, IEA (43):
- Abraxas2 (abraxas 2, BRISC complex subunit)
- Nudcd2 (NudC domain containing 2)
- Odf2 (outer dense fiber of sperm tails 2)
- Git1 (GIT ArfGAP 1)
- Rmdn3 (regulator of microtubule dynamics 3)
- Rmdn2 (regulator of microtubule dynamics 2)
- Cdc20 (cell division cycle 20)
- Nek6 (NIMA-related kinase 6)
- Rassf1 (Ras association domain family member 1)
- Ppp2cb (protein phosphatase 2 catalytic subunit beta)
- Ttc28 (tetratricopeptide repeat domain 28)
- Tubgcp5 (tubulin gamma complex component 5)
- Tubgcp6 (tubulin gamma complex component 6)
- Ralbp1 (ralA binding protein 1)
- Brcc3 (BRCA1/BRCA2-containing complex subunit 3)
- Rae1 (ribonucleic acid export 1)
- Bccip (BRCA2 and CDKN1A interacting protein)
- Tubgcp2 (tubulin gamma complex component 2)
- Ppp2ca (protein phosphatase 2 catalytic subunit alpha)
- Map10 (microtubule-associated protein 10)
- Haus8 (HAUS augmin-like complex, subunit 8)
- Mapkbp1 (mitogen activated protein kinase binding protein 1)
- Ralbp1l3 (ralA binding protein 1 like 3)
- Ralbp1l1 (ralA binding protein 1 like 1)
- Cep104 (centrosomal protein 104)
- Nek7 (NIMA-related kinase 7)
- Mapre1 (microtubule-associated protein, RP/EB family, member 1)
- Uxt (ubiquitously-expressed, prefoldin-like chaperone)
- Tubgcp3 (tubulin gamma complex component 3)
- Knstrn (kinetochore-localized astrin/SPAG5 binding protein)
- Fam110c (family with sequence similarity 110, member C)
- Topbp1 (DNA topoisomerase II binding protein 1)
- Tbccd1 (TBCC domain containing 1)
- Kat5 (lysine acetyltransferase 5)
- Ctnnb1 (catenin beta 1)
- Rmdn1 (regulator of microtubule dynamics 1)
- Haus1 (HAUS augmin-like complex, subunit 1)
- Brcc3dc (BRCA1/BRCA2-containing complex, subunit 3, domain containing)
- Ppp2cal1 (protein phosphatase 2 catalytic subunit alpha like 1)
- Hnrnpu (heterogeneous nuclear ribonucleoprotein U)
- Ik (IK cytokine)
- Tubgcp4 (tubulin gamma complex component 4)
- AABR07013776.1

Genes annotated directly: located in, ISO (18):
Alpk1, Bod1, Cetn1, Cfap53, Dync2i1, Dynlt2b, Fam110a, Gnai1, Gpsm2, Ikbkg, Kansl1, Mapk14, Nedd1, Tpt1l2, Tpt1l3, Vps4a, Vps4b, Wdr73

Genes annotated directly: located in, IEA; ISO (33):
Mcrs1 Kntc1 Pkp4 Kif11 Aspm Cfap100 Aaas Cspp1 Calm2 Katnal2 Ctdp1 Fbf1 Poc1a Ddx11 Nek2 Rab11a Katnb1 Nedd9 Efhc1 Cep89 Topors Birc6 Mad2l1 Calm1 Nup62
Nin Sgo1 Ccnb1 Mad1l1 Cep85 Ttll13 Calm3 Cdc6

Genes annotated directly: is active in, IBA | located in, IEA; ISO (6):
- Cenpf (centromere protein F)
- Cep128 (centrosomal protein 128)
- Ckap5 (cytoskeleton associated protein 5)
- Lats1 (large tumor suppressor kinase 1)
- Lats2 (large tumor suppressor kinase 2)
- Wdr62 (WD repeat domain 62)

Genes annotated directly: is active in, IBA | located in, ISS; IEA; ISO (5):
- Aurka (aurora kinase A)
- Cep19 (centrosomal protein 19)
- Cep44 (centrosomal protein 44)
- Spdl1 (spindle apparatus coiled-coil protein 1)
- Unc119 (unc-119 lipid binding chaperone)

Further genes annotated to more specific terms (35):
- Arhgef7 (Rho guanine nucleotide exchange factor 7)
- Bnip2 (BCL2 interacting protein 2)
- Cep250 (centrosomal protein 250)
- Cntrl (centriolin)
- Dlgap5 (DLG associated protein 5)
- Emd (emerin)
- Eml1 (EMAP like 1)
- Fam161a (FAM161 centrosomal protein A)
- Hsf1 (heat shock transcription factor 1)
- Kash5 (KASH domain containing 5)
- Katnbl1 (katanin regulatory subunit B1 like 1)
- Kif20b (kinesin family member 20B)
- Kifc1 (kinesin family member C1)
- Klhl21 (kelch-like family member 21)
- Klhl22 (kelch-like family member 22)
- Lzts2 (leucine zipper tumor suppressor 2)
- Misp (mitotic spindle positioning)
- Nde1 (nudE neurodevelopment protein 1)
- Npm1 (nucleophosmin 1)
- Nsfl1c (NSFL1 cofactor)
- Nsmce1 (NSE1 component of SMC5/6 complex)
- Nubp2 (NUBP iron-sulfur cluster assembly factor 2)
- Rock2 (Rho-associated coiled-coil containing protein kinase 2)
- Sack1d (scaffolding CK1 anchoring protein D)
- Smc1a (structural maintenance of chromosomes 1A)
- Smc3 (structural maintenance of chromosomes 3)
- Smc6 (structural maintenance of chromosomes 6)
- Spag5 (sperm associated antigen 5)
- Spout1 (SPOUT domain containing methyltransferase 1)
- Stag1 (STAG1 cohesin complex component)
- Stag2 (STAG2 cohesin complex component)
- Tmem201 (transmembrane protein 201)
- Tnks (tankyrase)
- Tubg1 (tubulin, gamma 1)
- Ubxn2b (UBX domain protein 2B)
